autosomal recessive spinocerebellar ataxia 11
Homo sapiens, Alliance of Genome Resources disease annotations

An autosomal recessive cerebellar ataxia that has material basis in homozygous mutation in the SYT14 gene on chromosome 1q32.

Identifier: DOID:0080063
Synonyms: SCAR11; SYT14-RELATED CONDITION
Parent terms: is a autosomal recessive cerebellar ataxia
Evidence codes: IAGP association of genotype and phenotype

Associated genes (1):
- SYT14 (synaptotagmin 14): implicated, IAGP
